Gene set: RAP1GAP
Species: Homo sapiens
Database: Harmonizome dataset Pathway Commons Protein-Protein Interactions
Description: RAP1 GTPase activating protein. This gene encodes a type of GTPase-activating-protein (GAP) that down-regulates the activity of the ras-related RAP1 protein. RAP1 acts as a molecular switch by cycling between an inactive GDP-bound form and an active GTP-bound form. The product of this gene, RAP1GAP, promotes the hydrolysis of bound GTP and hence returns RAP1 to the inactive state whereas other proteins, guanine nucleotide exchange factors (GEFs), act as RAP1 activators by facilitating the conversion of RAP1 from the GDP- to the GTP-bound form. In general, ras subfamily proteins, such as RAP1, play key roles in receptor-linked signaling pathways that control cell growth and differentiation. RAP1 plays a role in diverse processes such as cell proliferation, adhesion, differentiation, and embryogenesis. Alternative splicing results in multiple transcript variants encoding distinct proteins. [provided by RefSeq, Aug 2011] (NCBI Entrez Gene Database, 5909)
Link: http://www.ncbi.nlm.nih.gov/gene/5909
Set type: interacting protein
Association: protein-protein associations from low-throughput or high-throughput protein-protein interaction data
Measurement: association by data aggregation

Genes (39):
- AFDN (afadin, adherens junction formation factor)
- BRAF (B-Raf proto-oncogene, serine/threonine kinase)
- CDK1 (cyclin dependent kinase 1)
- CNR1 (cannabinoid receptor 1)
- CRK (CRK proto-oncogene, adaptor protein)
- CSNK1G2 (casein kinase 1 gamma 2)
- DYNC1I1 (dynein cytoplasmic 1 intermediate chain 1)
- EGFR (epidermal growth factor receptor)
- EZH2 (enhancer of zeste 2 polycomb repressive complex 2 subunit)
- FRS2 (fibroblast growth factor receptor substrate 2)
- GNAZ (G protein subunit alpha z)
- GNB1 (G protein subunit beta 1)
- GNB2 (G protein subunit beta 2)
- GNB4 (G protein subunit beta 4)
- GNG10 (G protein subunit gamma 10)
- GNG12 (G protein subunit gamma 12)
- GNG13 (G protein subunit gamma 13)
- GNG2 (G protein subunit gamma 2)
- GNG3 (G protein subunit gamma 3)
- GNG4 (G protein subunit gamma 4)
- GNG5 (G protein subunit gamma 5)
- GNG7 (G protein subunit gamma 7)
- GNG8 (G protein subunit gamma 8)
- GNGT1 (G protein subunit gamma transducin 1)
- GNGT2 (G protein subunit gamma transducin 2)
- HNF4A (hepatocyte nuclear factor 4 alpha)
- MAP1LC3B (microtubule associated protein 1 light chain 3 beta)
- MAPK6 (mitogen-activated protein kinase 6)
- MEX3B (mex-3 RNA binding family member B)
- PFN2 (profilin 2)
- PRKACA (protein kinase cAMP-activated catalytic subunit alpha)
- RALGDS (ral guanine nucleotide dissociation stimulator)
- RAP1A (RAP1A, member of RAS oncogene family)
- RAP1B (RAP1B, member of RAS oncogene family)
- RAPGEF1 (Rap guanine nucleotide exchange factor 1)
- UBC (ubiquitin C)
- YWHAQ (tyrosine 3-monooxygenase/tryptophan 5-monooxygenase activation protein theta)
- YWHAZ (tyrosine 3-monooxygenase/tryptophan 5-monooxygenase activation protein zeta)
- ZBTB12 (zinc finger and BTB domain containing 12)
